Organism: Danio rerio
Source: Gene Ontology annotations
Aspect: biological process
Evidence codes: IEA electronic annotation

Genes annotated directly (1):
- slc29a4a (solute carrier family 29 member 4a): involved in, IEA

GO term: adenosine transport
The directed movement of adenosine, adenine riboside, into, out of or within a cell, or between cells, by means of some agent such as a transporter or pore.
Identifier: GO:0032238
Parent terms: is a nucleoside transport
